Organism: Homo sapiens
Source: ChEA3 tissue library, skin
Content: genes co-expressed with the factor in samples of this tissue

Co-expressed genes (300):
TOR2A, INTS5, UBQLN4, DOHH, ADAT3, APH1A, SAMD10, ZNF787, RALY, FTLP4, STARD3, DUSP8P5, UPF1, ZNF653, SARS2, RP4-631H13.6, RNF167, CYC1, TAF6L, ZFYVE27, ESRRA, PTRH2, TMEM250, AC003989.3, RP11-402J6.3,
AC006461.2, PTGES2, STUB1, STK11IP, COPE, NELFB, CHTF8, SBF1, SENP3, ADRM1, CLPTM1L, ABHD16B, IRF2BP1, CORO1B, GRB2, MAF1, DGKZ, ZNF837, RPL5P13, TP53I13, CDC34, KCTD5, GNB2, NOX1, ATG4D,
USP20, HSF1, MRPL41, ARMC7, ZNF205, UQCRC1, SLC66A2, FBXW5, DUS3L, MIB2, LEMD2, TSEN34, GET4, POLDIP2, GPRIN1, CCHCR1, GPAA1, SPATA2L, NFKBIL1, FKBP8, ZMYND19, TMEM129, AL662852.1, AL929561.1, BX248413.1,
CR388407.1, CR547123.1, CR933783.1, CHMP1A, AC017080.1, TPRN, TRABD, AFG3L1P, ABHD12, ISOC2, STX5, STK11, SDHAF1, INTS1, UBE2M, MEPCE, STRN4, YKT6, MTA2, RP11-804H8.5, ZNF777, HMGXB3, DHX38, UBE2J2, RABL6,
NHLRC1, THOP1, ZFTRAF1, RBM42, TRAF7, RPS6KA4, PFDN6, AKT1, RP11-90P5.1, AUP1, SCAND1, PWWP2B, PPP1R16A, ARF5, CTD-2372A4.1, AP1S1, RELL2, NPHP4, BAK1, SND1, KCTD17, MACROD1, PTPA, TMEM102, PA2G4P4,
EEF1DP2, PICK1, SMG5, XAB2, GIPC1, ADAM15, NSMF, MED24, AAMP, ATAD3A, RNF126, CCDC61, SLC52A2, TMEM259, ENTPD6, URM1, ASB13, REXO1, TBL3, SCRIB, RFNG, ERF, USP19, VPS51, FZR1,
TSSK6, TMEM238, NCS1, PAQR4, DDRGK1, TSC22D4, GTPBP6, RAB34, KEAP1, ABHD8, PFKL, BORCS6, ZBTB45, GGA1, RP11-80H5.5, ABHD17A, VPS4A, SLC38A10, GRK6, GLTPD2, GET3, SLC35B2, INO80E, GFER, NAPRT,
MTCH1, MPDU1, PEX10, AXIN1, RER1, KLF16, EPOP, DNAJC5, PPP6R1, SKIC2, MRPS34, TMEM198, SGTA, PPP1R14B, EGLN2, TMUB1, TRIR, PACSIN3, ARL6IP4, LYPLA2, GUK1, AP1B1, CSNK1G2, CENPB, ANAPC2,
RCC1L, METRN, NFKBIE, TMED9, ZNF646, IPO13, TRAF4, MAML1, HGS, DVL1, ZNF316, DDX54, GNL1, CAPN15, MCAT, HAGHL, TAS2R19, USF2, APEH, ACTR1B, PHC2, GRK2, NEURL4, PANK4, GTF2H4,
CCDC22, FASTK, TPD52L2, AC083875.2, MAD1L1, PNPLA6, PYGO2, GIT1, RAB35, PI4K2A, MAFG, CCAR2, MRPL23, ARFIP2, SIRT6, SLC33A2, TRADD, CDC37, U2AF2, INTS15, CD2BP2, ZBTB22, RRP7A, MBD3, BAHD1,
ATXN7L3, PGAP3, ENDOG, ARL8A, NUDT8, TAOK2, UBALD1, FDXR, TUFM, ZNF598, BAX, FBXL19, BAG6, TSPAN17, PSMD3, TELO2, RASSF7, AGPAT2, ARRDC1, MAN2B1, PPP1R35, ARFGAP1, ZNF282, OGFOD2, OGFR,
GPS1, SH3BP5L, MZT2B, B3GALT6, MRM1, DCAF15, CDK16, SCAP, HCG4, PPP1R37, ITPK1, RBM38, OGDH, RCE1, PES1, PELI3, E2F4, AKT1S1, KLC2, FAAP100, LRWD1, SLC25A39, LSM4, FAU, ZNF524

Transcription factor: ZNF672 (zinc finger protein 672)
